Organism: Homo sapiens
Source: Harmonizome dataset DISEASES Text-mining Gene-Disease Association Evidence Scores
Set type: disease
Association: gene-disease associations from automated text-mining of biomedical literature
Measurement: association by text-mining

Genes (369):
PNPLA3, GOT2, GOT1, SREBF1, INS, LEP, FASN, GGT1, PPARA, PPARG, KRT18, CYP2E1, SCD, RETN, GGT2P, MTTP, NR1H4, FGF21, MLXIPL, ACACA, SREBF2, RBP4, SIRT1, CPT1A, CRP,
ADIPOR2, TNF, FTH1, FTL, FBL, DGAT2, ALPP, ALPG, ALPL, UCP2, FBLL1, TM6SF2, AHSG, PPP1R3B, IRS2, HFE, ADIPOR1, PLIN2, LYPLAL1, APOB, CD36, IL6, CRACR2A, NPC1L1, NCAN,
LPIN1, SLC27A5, NAMPT, PLIN1, ACOX1, PNPLA5, XBP1, CWF19L1, BAAT, DGAT1, APOC3, LIPE, CLEC4F, RARRES2, SOD2, AKT1, TLR4, FOXO1, SCARB2, LEPR, IRS1, PNPLA2, SCARB1, ACADL, GPBAR1,
JUN, CCL2, HAMP, LDLR, PEMT, COG2, ALB, NR1I3, INSR, TF, GLT8D2, FABP4, PARVB, COL13A1, CYP7A1, FITM1, AQP9, FAM3A, MAPK8, CNR1, PPARGC1A, GCKR, DPP4, HMGCR, GCG,
SLC25A47, SERPINA12, CASP3, TFAM, GPAM, GHRL, GPX1, ATF4, IKBIP, SERPINE1, VPS18, SLC27A2, CLK2, GNMT, INSIG1, NR1H3, PCK1, AGPAT3, GPX5, CAT, GPX4, MOGAT1, ACADM, SLC13A4, PNO1,
IGF1, KLF6, GRB2, PLIN4, GLP1R, ACSL1, SULT1C4, CES1, ELOVL3, FANK1, SLC25A26, PZP, DDIT3, RGN, ATF6, OCLN, CIDEC, PLIN3, HSD17B13, ABHD5, FABP1, STARD4, STAT3, LPL, FADS1,
LCP1, ABCG5, GPT, SAMM50, ACLY, CHPF2, SLC38A8, EIF2AK3, MYD88, GAPT, UBXN1, ADH1A, SOCS3, PLIN5, CYP4F3, SHBG, INSIG2, PLCXD1, MOGAT3, ECHS1, G6PC1, NLRP6, FDFT1, FGF19, FITM2,
SIRT4, SLC27A4, ABHD6, APOE, CMKLR1, FAM3B, FAM3D, ZNF267, CD1D, CYP4F2, IFNL3, TIMP1, UGCG, NR0B2, HINT2, CYP4A22, SIRT7, BCAT1, GCLC, AGRP, SLC10A1, ARFRP1, NR1I2, PLPPR4, MC3R,
CD68, ABCG8, MAP2K4, USP25, HP, HPR, TFB2M, NRF1, SDCBP, CFD, TGFB1, HMGCS2, MC4R, SLC40A1, CSN1S1, DNAJA2, F2, CHUK, CP, BHMT, CXCL8, APOA1, COQ9, SIRT3, POR,
MOGAT2, MIR197, NLRP3, ELOVL6, UGT2A3, CCDC112, AQP10, MTOR, PTMS, TFB1M, SLC2A2, ATP5PD, ABCB11, HADHA, ACSL6, FGL1, MAPK4, ACACB, C8G, NPAS2, THRSP, GLOD4, CYP4A11, ACOX3, TRIB1,
SLC44A1, IKBKB, AHR, IL18, TFR2, KLK15, ATP1A1, LCN2, TXN, SORD, MAPK9, FABP3, DHRS3, FADS2, SPP1, AADAC, SIRT6, PTPN1, DECR1, CAMKK2, CER1, NDC1, FABP7, BAX, STK11,
HMOX1, PC, HSPA5, FIS1, PTEN, TGM4, GSTM1, ENHO, ZNF274, SAMSN1, PLG, PRKX, APOA5, NOS3, ADAMTS20, ADGRE2, NLRX1, CDIPT, PPIG, COX4I1, GPC4, UCP3, CRY2, IL1B, CYP1A2,
GCK, RXRA, DMBX1, CROT, GSS, RSPO1, LMBRD1, CS, ABCC1, CREB3L3, IGFBP3, TLR2, ACSL5, H6PD, CPT2, JAK2, FGF1, EHHADH, ABCA1, FABP2, RPL29, EIF2S1, VPREB1, PDE1B, STAM,
VCAM1, UCP1, NNMT, EPHX2, SOAT2, NANS, PSME1, LPA, SP6, CDH13, SLC17A1, FST, CRY1, PTGS2, LPXN, ERN1, SETD7, CASP2, ZP4, NASP, FAT1, CYP26A1, MTHFR, ATP10A, SIK2,
TNS1, HNF4A, A1CF, OR10K2, LPCAT3, CLOCK, LAMA1, SIRT2, SLC2A8, ICAM1, RAB18, PDGFC, EIF4A2, SUDS3, GPLD1, INCENP, NRDC, PPARD, CHIT1

Gene list: fatty liver disease
A lipid storage disease characterized by the accumulation of large vacuoles of triglyceride fat in liver cells via the process of steatosis. (Human Disease Ontology, DOID_9452)
